# protein-arginine omega-N symmetric methyltransferase activity

Organism: Xenopus tropicalis
Source: Gene Ontology annotations
Aspect: molecular function
Evidence codes: IBA biological aspect of ancestor; IEA electronic annotation; ISS sequence or structural similarity

Catalysis of the addition of a second methyl group to methylated peptidyl-arginine. Methylation is on the terminal nitrogen (omega nitrogen) residue that is not already methylated, resulting in symmetrical peptidyl-N(omega),N'(omega)-dimethyled arginine residues.

Genes annotated directly (3):
- ndufaf7 (NADH:ubiquinone oxidoreductase complex assembly factor 7): enables, IEA; ISS; IBA
- prmt5 (protein arginine methyltransferase 5): enables, IEA
- prmt9 (protein arginine methyltransferase 9): enables, IEA

Identifier: GO:0035243
Synonyms: protein arginine omega-N symmetric methylase activity; protein arginine omega-N symmetric methyltransferase activity
Parent terms: is a protein-arginine N-methyltransferase activity
